# VMRCLCP

Organism: Homo sapiens
Source: Harmonizome dataset CCLE Cell Line Gene CNV Profiles
Set type: cell line
Association: gene-cell line associations by copy number variation of gene across cell lines
Measurement: copy number variation by microarray

cell line derived from lung (Cancer Cell Line Encyclopedia)

High copy number (1090):
LOC154449, LINC00242, MIR4644, DLL1, PIK3CD-AS1, FAM120B, MIR205HG, WDR27, RBP7, C6orf120, MIR205, ERMARD, DPYD, PIK3CD, CLSTN1, CD320, DYNLT2, LINC00574, UBE4B, PHF10, DUS2, FBXL20, TBP, PDCD2, PSMB1,
EPN1, GPX7, SHISAL2A, COA7, ORC1, PRPF38A, CC2D1B, ZYG11B, CYP4A11, CYP4X1, RNF11, C1orf185, MIR4794, RAVER2, PGM1, LINC00466, ITGB3BP, DLEU2L, ALG6, FOXD3, ATG4C, OSBPL9, EPS15, MIR761, CYP4A22,
TCP10L3, ZYG11A, TXNDC12, BTF3L4, KTI12, RAB3B, TYRO3P, NRG4, FBXO22-AS1, FBXO22, MIR4313, CIMAP1C, DNM1P35, NRDC, ERBB2, ISL2, MED1, TMEM266, ECHDC2, PODN, SLC1A7, MAGOH, CZIB, CPT2, NLRP9, LOC100507564,
FOXE3, FOXD2-AS1, FOXD2, CMPK1, CYP4Z2P, CYP4B1, ATPAF1, TEX38, EFCAB14-AS1, EFCAB14, TAL1, PDZK1IP1, LINC00853, STIL, MIR1272, RBPMS2, PIF1, PLEKHO2, IGDCC3, DMRTA2, TUT4, ZFYVE9, CDKN2C, CYP4Z1, PDCD7,
UBAP1L, CLPX, KBTBD13, TRABD2B, SPG21, ANKDD1A, MTFMT, CILP, RASL12, SLC51B, TTC39A, CACHD1, ROR1, TSPAN3, LINC00615, NAP1L6P, ANGPTL3, NALF2, PABPC1L2B, PABPC1L2A, RPS26P11, DMRTB1, SLC25A3P1, NDC1, MIR4422,
DIO1, YIPF1, IFT25, ETFA, SNX33, CSPG4, SCP2, LRP8, MIR5095, MIR3186, PLPP3, PARP16, KNCN, MKNK1-AS1, DMBX1, MKNK1, MOB3C, CDK12, IGDCC4, OAZ2, PCLAF, TRIP4, ZNF609, IDH3A, LOC645752,
LOC91450, SH2D7, CIB2, LOC253044, LINGO1, UBE2U, EFCAB7, NEIL1, MIR631, MAN2C1, PRKAA2, GOLGA6D, GOLGA6C, PRMT2IP, COMMD4, C8B, IMP3, SKINT1L, GOLGA6A, LINC00597, AK4, PSTPIP1, RPS6KA2, TBC1D2B, FLJ44635,
RTL5, DOCK7, MAGEE2, MAGEE1, TM2D1, NAP1L2, KANK4, PIN4, ERCC6L, TTC3P1, PJA1, CDX4, L1TD1, RPS4X, TAF9B, USP1, PPIB, SNX22, SNX1, TTC4, BSND, TMEM61, MIR4426, PCSK9, CYB5R5,
MRPL37, TMEM59, MIR4781, CDCP2, LDLRAD1, TCEANC2, LOC100507634, PARS2, USP24, GLIS1, MECOM, MIR4511, LOC145837, MIR629, TLE3, LINC00593, RPLP1, KIF23, EWSAT1, PPCDC, SCAMP5, ACTG1, NPLOC4, FAAP100, FSCN2,
MIR190A, MGC15885, NFIA, LINC02877, LACTB, PAQR5, RPS27L, UBL7, UBL7-DT, SEMA7A, LOC729739, CYP11A1, EHHADH-AS1, SLC45A1, EHHADH, NEUROD2, PPP1R1B, PBDC1, CIAO2A, FAF1, EDC3, CLK3, USP3-AS1, FBXL22, ARID3B,
RCN2, MIR3156-3, LOC283731, ISLR2, ISLR, STRA6, ELAVL4, APH1B, CA12, RAB8B, ACSBG1, HYKK, CHRNA5, IREB2, PSMA4, CHRNA3, CHRNB4, SLC5A9, CEP43, MIR3939, RNASET2, GGT3P, BEND5, REC114, TBC1D21,
NPTN, INSYN1, CD276, GLCE, LOXL1-AS1, LOXL1, STOML1, SNUPN, FYB2, C8A, PTPN9, SIN3A, MIR3671, MIR101-1, SNORD16, RPL4, SNORD18A, SNORD18C, SNORD18B, DAPK2, CSNK1G1, MROH7, ST20-AS1, MAGT1, ATP7A,
CITED1, GCNA, GDPD2, ABCB7, P2RY10, OGT, ATRX, PGK1, ITM2A, CYSLTR1, CXCR3, ARR3, KIF4A, LPAR4, DLG3, MIR4328, FGF16, GPR174, MAP2K4P1, PDZD11, PGAM4, RTL3, P2RY4, RAB41, COX7B,
INGX, PHKA1, AWAT1, NHSL2, RLIM, MROH7-TTC4, SCAMP2, MTHFS, ST20-MTHFS, ST20, FAM219B, MPI, COX5A, RPP25, MIR676, AWAT2, OTUD6A, MINAR1, LOC100132741, LINC00891, SSBP3, XIST, TSIX, RAB11A, TTC22,
DHX36, GPR149, MME, SNAPC5, SCARNA14, DIS3L, TIPIN, MAP2K1, UBE2Q2, ARHGEF26, INTS14, SLC24A1, DENND4A, ANP32A-IT1, MIR4312, CORO2B, TLN2, SPESP1, TTLL2, CCDC33, UNC93A, MIEN1, MIR4728, GRB7, IKZF3,
TPM1, HCN4, CRABP1, HEXA-AS1, P2RY1, NEO1, RAP2B, CYP1A1, LMAN1L, CYP1A2, ULK3, CPLX3, MIR4513, CSK, ADPGK-AS1, MIR630, HIGD2B, TMEM202, ARHGEF26-AS1, ARIH1, EPHB3, SLITRK3, USP3, SNORD66, MAGEF1,
CHRD, THPO, CLCN2, FAM131A, POLR2H, LOC100507537, DNAJA4, SKIC8, ABLIM1, SENP8, CELF6, PKM, GRAMD2A, DPP8, PARP6, CTSH, MORF4L1, MIR184, TMED3, LINC01192, GPR31, CCR6, ADAMTS7, HMG20A, LINC00927,
RASGRF1, JAK1, TACSTD2, TRIM59, SHOX2, SLC33A1, RSRC1, OMA1, GMPS, MFSD1, MIR3919, RARRES1, GFM1, LXN, IQCJ, ADPGK, BBS4, NR2E3, DHCR24, BCL2A1, NLGN3, TEX11, HDAC8, TAF1, NONO,
FOXO4, SNX12, ITGB1BP2, IL2RG, MED12, GJB1, CXorf65, MIR384, ZMYM3, EFNB1, PEAK1, FAM151A, DVL3, ABCF3, ABCC5-AS1, HTR3D, AP2M1, ALG3, VWA5B2, MIR1224, EIF2B5, ABCC5, CAMK2N2, HTR3E, ECE2,
NEXMIF, MIR374A, MIR374B, MIR421, MIR374C, ZCCHC13, MIR545, JPX, CHIC1, MIR4311, PLCH1, GBP3, FEM1B, LARP6, THAP10, MEGF11, ITGA11, PSMD2, EIF4G1, C15orf61, IQCH-AS1, IQCH, ANKRD34C, ANP32A, HEXA,
B3GALNT1, MBNL1, GOLGA6B, YIPF6, ARL14, STARD8, SERPINI2, KPNA4, SCARNA7, PCNP, TRMT10C, VPS8, C3orf70, TCAP, PNMT, STARD3, ALCAM, C3orf80, IFT80, MIR15B, MIR16-2, SMC4, IL12A, HERC1, LETR1,
LINC00924, CBLB, ZBTB11-AS1, ZBTB11, RPL24, PDCL3P4, CEP97, DAB1, NXPE3, NAALADL2-AS3, BCHE, ZBBX, LOC646938, TCP10L2, NFKBIZ, IL16, PPM1L, LOC152225, ZFAND6, FAH, TLNRD1, MESD, MIR4514, SSR3, CFAP161,
HSD52, JUN, KCNAB1-AS2, KCNAB1-AS1, JUN-DT, MYSM1, RGMA, KCNAB1, MLF1, FAM174B, OTOL1, SPTSSB, SMAD6, AAGAB, SLC66A1LP, SMAD3, PTX3, COL8A1, ENO1-AS1, ENO1, MYO9A, C15orf32, TIPARP-AS1, TIPARP, LINC00930,
ST8SIA2, ECT2, STARD5, TMC3, LCTL, ZWILCH, PA2G4P4, LINC00886, NCEH1, SLC16A2, SPATA16, DGAT2L6, ZDHHC15, PARL, EDA, ACOT11, MAP6D1, MIR4711, HTR3C, CYP2J2, HOOK1, CALML4, SKOR1, CLN6, CDC50CP,
LRRC77P, LOC729911, DNM1P41, PDCD10, SERPINI1, AGBL1-AS1, VEPH1, SCHIP1, IQCJ-SCHIP1, C1orf87, PGAP3, SAXO2, MEX3B, LNP1, HSPB3, NMD3, HACD3, ZPLD1, ARNT2, MIR549A, ABHD17C, GTF2B, RBMXL1, KYAT3, PKN2,
CCNL1, LINC00881, LINC00880, ADGRL3, GOLIM4, SLC7A3, TMEM212, GHSR, TNFSF10, TOMM70, MIR9-3HG, LINC00928, RHCG, MIR9-3, FTX, KLHL24, PIAS1, LEKR1, CT62, LRRC49, MIR551B, HDDC3, MAN2A2, FES, FURIN,
UNC45A, RCCD1, MAP2K5, ARB2BP, PRC1-AS1, PRC1, MIR3921, SENP7, SV2B, LINC00052, VPS33B, MIR4789, BLM, PEX5L, IMPG2, WDR49, OPHN1, CPEB1, LOC283692, LOC338963, AP3B2, LOC283693, WHAMM, FSD2, SCARNA15,
PEX11A, PLIN1, MIR4515, MESP1, MESP2, WDR93, TM6SF1, MIR5094, ANPEP, ARPIN, YEATS2, ARPIN-AP3S2, AP3S2, TICRR, GOLGA6L4, KCNU1, MIR3175, LOC729950, MISO1, LINC00923, POGZ, EFL1, LOC440300, GOLGA2P7, USP13,
MRPL47, NDUFB5, ACTL6A, MFN1, GNB4, ZNF639, ASB9P1, KCNMB3, RLBP1, FANCI, ABHD2, POLG, NIT2, MRPS11, MRPL46, IGBP1, PLD1, TBC1D23, MIR581, MCCC1, DCUN1D1, B3GNT5, LAMP3, ATP11B, DET1,
AEN, MIR1179, MIR3529, MIR7-2, ISG20, LOC100507217, KLHL6, GOLGA6L5P, RAMAC, MFGE8, ACAN, HAPLN3, TTC14, CCDC39, ZBED1, DHRSX, ASMT, AKAP17A, TMEM45A, CMSS1, FILIP1L, CACNG1, C15orf40, BNC1, BTBD1,
KIF7, FBXO45, HDGFL3, ABI3BP, HERC2P2, GTPBP6, PLCXD1, LINC00685, CRTC3, SNX18, ZMAT3, NTRK3-AS1, CEMIP, AGBL4, CHD2, NR2F2, MIR1469, RPL22L1, EIF5A2, ARRDC4, IDH2, SH3GL3, EGFEM1P, UBE2Q2P16, NGRN,
MEN1, MAP4K2, TBL1XR1, NMB, LINC00933, WDR73, ZSCAN2, SCAND2P, DNAJC19, FXR1, SELENOS, MIR569, LOC100507472, SNRPA1, IL3RA, CSF2RA, MIR3690, CRLF2, ASMTL-AS1, SLC25A6, GDPGP1, CIB1, SEMA4B, SPATA8, TTLL13,
SLCO3A1, NDUFS5, MACF1, AKIRIN1, OR5H14, OR5AC2, OR5H1, OR5H15, NTRK3, GABRR3, HRH4, OR5H6, PPP2R3B, PDE8A, ALPK3, GABARAPL3, ARL6, MIR548AP, ZNF710, SLC28A1, MCTP2, GBP1, UACA, GBP7, GBP2,
SNHG33, MCF2L2, SEC11A, ZNF592, CDC42BPG, LINC00578, OR5K1, CLDND1, GPR15, OR5K2, CPOX, AGBL1, ST3GAL6-AS1, UBE2Q2P1, ASMTL, P2RY8, SLC2A2, RIOX2, TNIK, OR5K4, CRYBG3, EFL1P1, MIR192, MIR194-2, OR5K3,
RHBDL2, IMPACT, OR5H2, SHOX, ZNF774, KLHL25, MIR1276, FLJ46066, SOX2, FNDC3B, SOX2-OT, SIRPB1, MIR4714, LINC01014, GBP4, LOC642366, LRRC23, SLC7A14, CIMAP2, MIR320C2, PML, LRRK1, ST3GAL6, BAHCC1, KCNMB2,
GPHA2, PPP2R5B, EHD1, ZNF521, TM2D3, SYNM, LRRC28, TTC23, GBP5, GBP1P1, GBP6, LRRC8B, RASL11B, LINC01618, PRR5, LYSMD4, CHSY1, FAM169BP, DNM1P46, ALDH1A3, IQGAP1, MEF2A, GNB3, GPR162, P3H3,
TPI1, CDCA3, SPSB2, USP5, LOC100288637, ISL1, DSTNP2, PGPEP1L, OSBPL1A, CLDN11, SKIL, PRKCI, DCBLD2, MAJIN, BATF2, ATG2A, PPIEL, SNORA55, PABPC4, OR4F15, HOMER2, TARS3, OR4F6, NLGN1, NDUFS4,
ERVMER34-1, MIR4449, SNORA26, DANCR, PCSK6, FST, LINS1, ASB7, UPRT, RPL13P5, IGF1R, ZFP69B, SMAP2, MOCS2, LOC257396, GPR160, SAMD7, LOC100128164, SEC62, LRRIQ4, SRP72, ARL9, CLEC18A, PAICS, AASDH,
PPAT, BMP8A, CACNA1C, USP46, DACT2, PATJ, SPATA41, OR4F13P, TMCO2, ZMPSTE24, COL9A2, LRRC34, LRRC31, PHC3, SPMAP2L, ADAMTS17, EXOC1, CEP135, REST, CRIM1, LOC100506746, CERS3, SMOC2, PPT1, PELO,
SI, SCFD2, LOC644145, MYNN, TERC, ACTRT3, HEYL, NT5C1A, HPCAL4, THBS2, SPINK2, LINC00879, CRACD, RERE, IGFBP7, NOA1, POLR2B, ARL15, NAALADL1, RLF, ITGA1, IGFBP7-AS1, ITGA2, TM7SF2, MRPL49,
ZNHIT2, FAU, CDCA5, VPS51, ZFPL1, CATSPERH, PDCL2, NMU, SYVN1, PPIE, OXCT2, BMP8B, CAP1, KDR, CES1, TFG, MIR1972-2, MIR1972-1, RNU6-35P, EPHA6, TRIT1, MFSD2A, SRD5A3-AS1, SPDYC, CAPN1,
CLOCK, TMEM165, FIP1L1, LNX1-AS2, LNX1-AS1, ADAMTSL3, ADGRG7, KIT, MYCL, LNX1, SRD5A3, HOPX, LINC01060, FRMD1, HGC6.3, UTP25, HSD11B1, G0S2, MIR4260, EMB, PARP8, PDXDC2P-NPIPB14P, AKAP13, SLC22A20P, AFDN,
NSUN3, LRRC42, GSX2, RPL7, RDH10, STAU2-AS1, DHFR2, KIF25, TRAF3IP3, C1orf74, IRF6, CAMK1G, LAMB3, PRR5-ARHGAP8, FAM226A, FAM226B, STX19, LOC642423, ARL13B, RPL21P44, CHIC2, SPATA6, PDGFRA, LOC100130301, STAU2,
PPP1R27, GCGR, MCRIP1, LOC654342, SLC25A10, MRPL12, POLA2, ARL16, HGS, TSPAN10, PDE6G, OXLD1, CCDC137, MACROD2-AS1

Low copy number (599):
SLC7A10, MIR320D2, INTS6, FAAP24, RBM26-AS1, RHPN2, GPI, LINC00353, KCTD15, GPATCH1, PDCD2L, ORM2, RBM26, LINC00410, LINC00351, UBA2, LINC00559, NDFIP2-AS1, LRP3, ZNF525, NDFIP2, LINC00331, GARRE1, KLHL4, MIR622,
CEBPG, DPY19L3, NUDT19, LOC400684, CEBPA, RGS9BP, LINC00433, ZNF507, MIR4500, SLC7A9, PDCD5, TDRD12, MIR4500HG, SLITRK5, CEBPA-DT, LINC03103, SLITRK1, ZNF536, CHST8, MAPK10, SPRY2, SLITRK6, LSM14A, C19orf12, POP4,
PLEKHF1, TRPC5, APP, TRIM48, RNU6-69P, LINC00333, BAGE3, BAGE4, BAGE2, URI1, TPTE, TSHZ3, SCAP, TTC39B, VSTM2B, CEP89, BAGE, PEPD, ANKRD27, ZNF366, HCN1, OR10J5, APCS, NCK2, EPSTI1,
TMLHE, GPLD1, ADAM28, LOC339166, INPP4B, HINT3, TRMT11, MLPH, WDR88, ATG10, CCNE1, TSPY4, TSPY3, FAM153A, ALG1L2, DIAPH2, MIR3123, OR52N1, OR52N5, TUBBP5, LCN1, OBP2A, LINC01502, PAEP, SOHLH1,
LCN9, ENTR1, PMPCA, SEC16A, C9orf163, INPP5E, TMEM250, C7, UBAC1, HTRA1, CCDC144BP, MYMK, FAM106A, GLT6D1, MTF1, MANEAL, YRDC, C1orf122, GNL2, RSPO1, DNALI1, EPHA10, SNIP1, MIR5581, MEAF6,
CDCA8, AIRIM, PLPP7, C8G, DPP7, LCNL1, CLIC3, PTGDS, PAXX, LCN12, FAM163B, LCN8, LCN15, LCN6, LOC100128593, LCN10, SNORA17B, SNORA17A, SNHG7, DIPK1B, TMEM141, CCDC183-AS1, CCDC183, BRD3OS, QRFP,
LOC284395, KCNT1, CAMSAP1, MIR3689F, MIR3689D2, MIR3689B, FCN1, MIR3689D1, MIR3689E, MIR3689C, MIR3689A, FCN2, SNORD36C, SURF2, ADAMTS13, SURF4, MED22, SNORD24, SLC2A6, CACFD1, SURF1, SNORD36A, STKLD1, RPL7A, SURF6,
SNORD36B, REXO4, GTF3C4, TTF1, MIR4674, OBP2B, GBGT1, EGFL7, AGPAT2, MIR126, LOC401557, PPP1R26-AS1, MIDEAS, OR1J4, OR1N2, OR1J2, OR1J1, OR1N1, OR1L8, OR1L4, OR1L3, OR1L1, POU3F1, FHL3, UTP11,
SF3A3, INPP5B, FBXW5, MIR4292, AJM1, MIR4479, MAMDC4, PHPT1, RABL6, EDF1, TRAF2, DLGAP3, AIF1L, MIR3621, LRRC26, GRIN1, UAP1L1, SAPCD2, MAN1B1-DT, FUT7, MAN1B1, LINC02908, ABCA2, NPDC1, ENTPD2,
FAM78A, ODF2, CERCAM, SLC25A25-AS1, PTGES2-DT, PTGES2, BBLN, SLC27A4, COQ4, TRUB2, SWI5, GOLGA2, MIR219B, MIR219A2, URM1, ZMYM1, LHX2, MIR601, CRB2, ZC3H12A, MIR600HG, MIR600, STRBP, GPR21, DDX31,
BARHL1, ZMYM6, RALGDS, MED27, GAPVD1, ZBTB26, ZBTB6, MYCBP, RRAGC, GJA9-MYCBP, GJA9, SNORD90, MORN5, NDUFA8, TPRN, RNF208, TUBB4B, ANAPC2, CYSRT1, STPG3-AS1, STPG3, SLC34A3, SSNA1, NDOR1, CIMIP2A,
RNF224, TMEM203, NRARP, NELFB, SNORD62A, PRRC2B, SNORD62B, UCK1, SFPQ, POMT1, PPP1R26, RNU6ATAC, GJB3, GJA4, OR1K1, OR5C1, GJB5, GJB4, LHX6, OR1Q1, OR1B1, OR1L6, MIR3659, LINC01343, PTGS1,
RBM18, MRRF, ADAMTSL2, GLE1, SLC25A25, NAIF1, FIBCD1, PIP5KL1, DPM2, EEIG1, CIZ1, MIR3154, MIR199B, ADPRS, COL8A2, NACC2, ST6GALNAC4, ST6GALNAC6, C1orf216, CLSPN, NCDN, SMIM12, CFAP77, LITATS1, SPACA9,
SETX, TMEM35B, LOC653160, ZMYND19, GTF3C5, MIR4669, CELP, ZER1, MAP7D1, HSPA5, RABEPK, CSF3R, PDCL, MRPS15, OSCP1, RC3H2, RPL35, WDR38, GOLGA1, ARPC5L, ADGRD2, NR5A1, OLFM1, PIERCE1, DBH,
MRPS2, C9orf78, AGO1, CLLU1, CLLU1-AS1, PLEKHG7, EVA1B, STK40, MNMIP1, DPH7, NUP214, OLFML2A, NRON, MIR602, EHMT1, TEKT2, DNM1, MIR3960, CDK9, MIR2861, FPGS, STXBP1, PTRH1, MIR3911, CFAP157,
TOR2A, SH2D3C, TTC16, LOC100129034, MIR4672, AK1, TFAP2E, PSMB2, FOXD4L5, MIR4255, NTNG2, ARRDC1, ARRDC1-AS1, GFI1B, ZDHHC12, LOC100506100, SH3GLB2, PKN3, DOLK, SPOUT1, LRRC8A, TBC1D13, ENDOG, PHYHD1, TRAPPC3,
ZBTB43, ZMYM4, MIR4478, ZBTB34, ANGPTL2, MEGF9, CDK5RAP2, TSC1, MIR181A2, MIR181B2, MIR181A2HG, RXRA, SARDH, ASB6, NTMT1, WDR5, PTGES, TOR1A, TOR1B, THRAP3, MRPL41, BRD3, LCN2, GGTA1P, ENG,
RPL12, SNORA65, ZNF79, AGO3, AK8, RABGAP1, ABO, LINC00963, CEL, MAPKAP1, DYNC2I2, SPTAN1, C9orf50, EXOSC2, LINC02913, SET, IER5L, KYAT1, NUP188, MRPL42, SOCS2-AS1, SOCS2, KIAA0319L, SCAI, DNLZ,
CARD9, LOC100288842, ENTPD8, NSMF, NOXA1, PSMD5, NEK6, AGO4, LSM10, LINC02907, GPR107, MIR3605, ZNF362, PHC2, ZSCAN20, SLC2A8, NCS1, LRSAM1, LOC285629, RNF145, UBLCP1, TUSC7, MIR4673, NIBAN2, LOC100272217,
PSMB7, CRAT, PPP6C, MIGA2, PRDM12, DOLPP1, NUDT4, PBX3, LSM11, THG1L, C5orf52, FBXW2, NR6A1, DKFZP434A062, GPSM1, CUTALP, USP32P2, PRRX2, ASS1, CLINT1, HMGB4, PHF19, SPATA31A3, FAM74A3, GARNL3,
PTTG1, SLU7, MIR3142, ZBED8, C1QTNF2, MIR146A, ADRA1B, FABP6, LOC285626, C5, ZNF595, SNAPC4, PTPA, TRIM62, AK2, AZIN2, RAPGEF1, ZNF658, HPCA, TMEM54, UBE2N, TTLL11, HAVCR1, HAVCR2, TIMD4,
GARIN3, ZFHX3, MED7, SOX30, PPP1R2B, GRIK3, RALGPS1, BRINP1, MIR147A, CSMD2-AS1, TRAF1, PNPLA7, GSN, IL12B, CCNJL, TTC1, LHX3, CNTRL, MFAP3, FUBP3, SAP30L, MVB12B, USP20, S100PBP, FNDC5,
RNF19B, PDE4D, NIPAL4, FNDC9, GABRA6, HAND1, STOM, ITK, AUTS2, NHSL3, GABRB2, PWWP2A, FAM114A2, ZNF718, MIR3141, LMX1B, CCSER1, LGALS9C, YARS1, LOC643339, ABL1, TOR4A, RAB14, QSOX2, EEA1,
SYNC, TSLIG1, RBBP4, LOC285627, FNBP1, ZBTB8B, CYFIP2, LAMC3, DAB2IP, COL5A1, CNOT8, FAXDC2, ATP10B, GRIP1, ZBTB8A, FAM229A, TSSK3, BSDC1, GABRA1, GEMIN5, ATP6V1G1, TMEM268, KIF4B, ADAM19
